Organism: Sus scrofa
Source: Gene Ontology annotations
Aspect: biological process
Evidence codes: IBA biological aspect of ancestor

Genes annotated directly: involved in, IBA (5):
- ACVRL1 (activin A receptor like type 1)
- BMP1 (bone morphogenetic protein 1)
- CHRD (chordin)
- TLL1 (tolloid like 1)
- TLL2 (tolloid like 2)

Further genes annotated to more specific terms (11):
AIDA, ASCL1, CER1, DLL4, GREM1, NBL1, SFRP1, SIX3, SMAD2, SMAD6, SMO

GO term: dorsal/ventral pattern formation
The regionalization process in which the areas along the dorsal/ventral axis are established that will lead to differences in cell differentiation. The dorsal/ventral axis is defined by a line that runs orthogonal to both the anterior/posterior and left/right axes. The dorsal end is defined by the upper or back side of an organism. The ventral end is defined by the lower or front side of an organism.
Identifier: GO:0009953
Synonyms: dorsal-ventral pattern formation; dorsoventral pattern formation
Parent terms: is a regionalization
Child terms with annotated genes: dorsal/ventral axis specification (3); spinal cord dorsal/ventral patterning (4); forebrain dorsal/ventral pattern formation (1); determination of dorsal/ventral asymmetry (4); determination of dorsal identity (3); determination of ventral identity (1)
